Organism: Mus musculus (genes given as human orthologs)
Source: Harmonizome dataset Allen Brain Atlas Adult Mouse Brain Tissue Gene Expression Profiles
Set type: tissue
Association: gene-tissue associations by differential expression of gene across tissues
Measurement: gene expression by in situ hybridization

High expression (553):
GASK1B, OR13C8, OIP5, ATP1A1, RFTN2, HPGD, GPA33, ANKRD22, GABRG2, CLRN1, OR1S1, INIP, CPLANE2, ATP2B2, NCF2, HOXD12, KCNK6, MRGPRX4, OR52H1, PPME1, CDH12, PGK2, MSRB1, QTMAN, BRSK2,
MAST3, DPPA2, GK, DCBLD2, USP44, DHRS7C, TREML2, FOXA3, HOXD13, LOC101928761, TRIM54, PCDHB4, RPAP3, MSH5, CCDC121, TBC1D30, LY6E, IL17RA, MFAP5, HOXC12, POLI, NTN4, KRT12, PLEKHA4, MAD2L2,
C11orf68, CLDN19, MYL2, DHPS, ITGB3, DIAPH3, CBX6, PLD4, SPRYD7, OR10J5, ERCC6L2, R3HDM2, TICAM2, ANXA10, ZNF382, ZPBP, ADAM18, DHX16, TAS2R16, PIN1, GPI, HHIPL1, KIF20A, RHPN2, BRINP1,
DPP8, KRT77, IFT70B, OPCML, PIGW, SPAG5, KCNQ5, RGR, NETO2, BHLHE40, PPM1L, MRPL48, CUX2, UNC50, CHMP7, SEPTIN1, DDX19A, ANXA11, DYNC2I1, DCLK1, AFAP1L1, BORCS6, MTFR1L, EPOP, SMTNL1,
S1PR4, TMEM14A, MLIP, CLDN23, MOS, GPR34, STARD8, SH3BP2, NSD1, C2orf80, OR10S1, WNT10A, PRM3, ABCD2, ZNF281, C1R, LAMP5, RAPGEF1, TAPT1, CD207, MYLK3, AP4S1, LZIC, LMTK2, OR13D1,
SPAG9, RORB, LOC100129924, ZBTB45, SYTL2, SCN1B, NUDT17, FADD, BOLA1, ULBP1, FMR1, KCNH5, CCAR2, RAB17, KLHL28, TRIM65, KIFBP, CHRM3, VPS50, OCSTAMP, GAPDH, HIPK4, RETREG2, PIN4, SLC37A2,
ADAM33, CATSPERZ, KATNAL1, OBP2B, SLC39A10, PDE8B, PRRG3, ADRB1, EID2, PRICKLE1, NRN1, NOC4L, BANP, CCDC154, RPSA, TTC23, POP1, PPP1R37, ARL6IP5, FLT3LG, WHR1, WDR5, DENND5B, FHOD3, TTLL11,
PAK5, STEEP1, TUSC2, ADAM20, ALDH3A2, CCDC166, JDP2, ARHGAP30, DUSP3, TLX3, R3HDM1, NLN, TERB1, ACTR1B, HECW2, TET3, PIP5K1C, GLT8D2, DNAJB5, DCAF5, PPP3CA, CDPF1, C7orf25, KCNB1, ABHD15,
ZNF22, SPTAN1, ACSS1, ZBED3, SPIN4, PITX3, SAFB, PANK1, LRP1, LRRC26, CAMK2A, UBE2B, AMDHD1, GML, PTPN2, CLEC18B, RIMBP2, GBA2, TCHHL1, EIF4EBP1, HOXC9, CCIN, HR, IL18, PDZRN3,
MELK, ATG4C, SORL1, DCAF6, E2F8, GIT1, ACVR1C, FGA, MIB1, ACYP1, GSC2, ZFAND3, ANGEL1, LINGO1, INSM2, ABCB6, CASZ1, NOL4, MPLKIP, FAM20A, POMGNT1, PDSS1, G2E3, TMEM215, SLC46A1,
CD34, LDHA, FPGT, TSEN34, ELP4, HAAO, ORMDL2, B3GNT7, PKNOX2, CUEDC1, RGS4, NXPE4, NECTIN3, MNX1, RAI1, TSGA10IP, POLR2G, TSPAN11, C11orf87, WASF2, TNPO2, PDCD10, MTPN, CDC26, HPS6,
ARCN1, MED22, EGR1, MIMS2, SNTG1, OR2C1, UNC13A, ASF1A, INPP5D, NUDT3, TRIM27, WDR82, TMEM42, SPATS2L, NT5C, LPAR5, PREX1, TREM1, OPN1SW, ZNF180, MMGT1, CCDC198, ZCWPW2, SEC13, DHH,
ASB1, RPL27, IMMP2L, PDE6B, SLC50A1, JSRP1, FBXO41, GATD1, TPR, VTI1A, ATF7IP2, PROCR, CAMK1G, CHMP4C, ZDHHC16, KDM2A, IBSP, CDKL5, KLHDC1, CLBA1, GSG1L, NAPA, LARP4B, GBP4, SCGB1A1,
GIPC1, ZYG11A, STX1A, EPHX4, SELENOW, HES5, LTB, LRRC4C, PDK1, INTS15, MICAL1, RAPH1, ARHGAP45, CREBBP, ATG9A, SUMO2, CIAO2A, METTL25B, SNAP25, CAMKK1, TAGAP, MAPK10, CACNG3, PNLIPRP2, WDR62,
TMEM151A, ANTXRL, GABRA1, SQOR, TMPRSS11E, FOXC1, GPR87, SLC30A3, CFAP91, HSD17B4, WDR45B, BTBD10, LACTB2, TBC1D20, EXD2, PLA2G2D, TAF2, KCNN4, TRAPPC6A, MBOAT2, MRAS, HCFC2, CDCP2, FAAH, ARFGEF3,
RFLNB, LIN7B, TAF5L, BMP1, ING2, MLLT3, HDDC3, BROX, KCNH3, DMTN, LIN54, NOP2, AOPEP, SSX2IP, NDUFAF3, SNCB, ESF1, RNF214, DRP2, TEX26, TOR2A, DACT2, SERPINB7, ZSCAN5B, MAN1C1,
UTP25, BTBD8, STARD3, SEMA3G, APBA3, UBE2G1, PITPNM2, LGALSL, MRPS16, KBTBD4, HKDC1, TIMMDC1, ST6GALNAC6, DNASE1L2, UXS1, STAP1, CSRNP3, SCARF1, ANK3, NRXN1, IRF5, VMP1, VOPP1, TAS2R13, DUSP14,
CALHM2, MYO18A, WEE1, ATF1, PAMR1, SNRPD3, ZDHHC8, CHIT1, RBSN, VGLL4, UBTD2, EGLN1, MAGI3, KIAA1549L, IQGAP3, NME7, KPNA6, GCA, VIP, SDR42E1, TNFAIP6, PADI3, WDR83, VPS8, GDF6,
RILPL2, CAMTA2, ALDOA, SLC9A9, ATG13, GNL1, KALRN, PFKP, DGKH, RBBP4, SMARCE1, RGMB, DLG1, RAB6A, SPATA31F1, ZGPAT, IRF2, TRA2A, DYNLT5, RAB1A, STAMBP, CDK9, AGXT, C1orf52, SEH1L,
UNC45A, CACNG2, CTNNA2, RHOBTB2, TRUB2, LYSMD4, JAGN1, TMEM132D, MPHOSPH6, IL12A, IL17A, LIPG, APIP, ACSM5, TNFRSF18, SDHC, SOAT2, EFNA5, HOXA6, OR2B11, CAD, ARHGAP20, TSPAN5, POP5, ZDHHC24,
CNOT7, TNRC18, WASHC5, SETD3, GATAD2B, NCEH1, HMX2, TBP, NHERF4, KCNH7, IPO7, NLRP4, FCSK, CIT, ASGR2, NCAPG, FBXW7, OR9Q1, ARHGAP15, FXYD4, MED14, SPRED1, CCT6B, ELP2, CCL21,
LRRC57, TMEM116, SPATC1L, BAG5, CCDC9, EYA4, PTK2, RB1, ORC6, ZNF14, ACAP1, MRPL53, GFRAL, TAS2R31, SLC6A19, DCTN6, KRT35, ARL4D, FBXO11, PPP2R2C, LDLRAD4, POLG, GOLGA2, MRPS17, ROBO3,
MAFB, DKKL1, ACOT9

Low expression (722):
ATF3, CLHC1, AMDHD2, GPR62, BMP5, PCDHB1, RFTN1, MGMT, RINL, ELMO3, ANKRD29, CFAP418, CYP2E1, SNX22, GEMIN4, ZNF618, FIGNL1, CLDND2, LILRB3, HOPX, YTHDF2, HDAC10, ABCA12, LRRC72, TAS2R7,
EXOSC1, TIMP3, VSTM4, GFAP, SDC4, SUV39H2, CHIA, AQP7, DNASE2, AKR1D1, SNX20, BPIFA1, PGAP1, ELMO1, MEP1B, CLN3, KDELR2, MAGEB1, CA13, ZNF518A, PTS, SLA, RTEL1, CRYBG3, CHRNB1,
GLUD1, DIPK1C, DDX3Y, FCGRT, GNG11, ERP27, TUBE1, SALL3, DNAH7, DNAJC5G, C1QL2, NPR1, PLAC8, VPS35L, OR10A2, CBLIF, MACROD1, HLA-DQA1, ZBTB20, VPS4A, CXCL10, CCDC106, SLC6A4, ENTPD2, RBM47,
FBXL21P, CASP8AP2, POLD2, CD200R1, DDX3X, PLA1A, CD44, SLC9B1, SLAMF7, BTBD16, FOXA1, RCBTB2, DNAJC19, ENOX2, ABCG8, IGF2, ABHD5, ADCY5, SLC13A3, IKZF1, SLC45A2, CARHSP1, SRPRA, FADS1, CNN3,
GMPS, SCAND1, TULP4, MASP2, TMUB1, MMP9, PCSK6, PALB2, TRAPPC5, RADIL, GPR37, MED8, SEBOX, TXNIP, C1orf53, IRF1, GNPDA2, AXIN1, GPN3, TNFRSF21, COL5A2, A2M, CABP2, C4orf51, PRR5L,
AQP4, QKI, DCN, TMEM171, EMC9, VIT, NACA, P2RY10, MITF, GFRA1, LYPD3, PLD2, RMDN2, IRF7, FOXF1, CCT4, USP53, TNK1, HTR2C, ANGPT1, METTL21A, GFUS, CXCL12, FOXA2, ATP11A,
ATP6AP2, CACFD1, CCDC177, IPO13, SLC22A2, CD300LG, CCL19, FGFR1, WSB1, MLC1, EML6, IGDCC4, GLB1L3, TOP1MT, SPOCK2, DCAF10, USP18, SGPP1, CST3, NUBPL, BEX3, LGALS8, EPCIP, PELO, FFAR2,
EDEM1, CDC42EP5, HOXB13, JAM2, CD69, NFYC, DBI, KLHL25, SLC16A10, TEKT1, HOXA4, GALNT17, SHISAL1, GLIS1, IL17RB, SCARB1, MYLK, DLX2, YWHAQ, DES, ITIH1, ME1, SULT1C3, TCF7L2, MOGAT1,
RASSF2, LRSAM1, ARL2, HS6ST2, CMTM5, CDS2, WDR1, SLC25A24, CMBL, PEX14, LIMK2, MMD2, UBD, SSBP1, LOC730159, MIMS1, B3GNT8, MAPKAP1, RPL28, UBALD1, CST7, PPP1R13B, NUF2, TCEA3, CD177,
PBLD, LATS1, EFL1, STAB1, NCAM1, SVOPL, PHACTR2, SLC8B1, ODAPH, NTS, CACHD1, HAT1, SELENOV, STK32A, CA14, GABARAP, HYLS1, DLK1, RPS12, SLCO1A2, SMOC1, TMEM247, FLNA, WSCD1, ARMC2,
SLC6A11, LHFPL3, CDH2, PARD6G, SNED1, SLC39A12, ERCC4, CASKIN2, CXCR2, S100A16, N4BP2, CDC42BPG, E2F4, TMEM63A, TANC1, RNF151, MAOB, GPR171, GUCY2D, LOC101929327, GAL, S100PBP, PACRGL, LRRC66, STX18,
PLK3, KHK, MOSPD1, ZFYVE21, NCR1, RPN2, VAT1L, ATP1A2, MS4A3, TTN, ART4, NRG4, UTP6, TBC1D25, ABCG2, CNN1, PRSS37, GRB10, TEK, CRTAP, NR2F2, ZPR1, ACCS, CCDC6, LRIG1,
RPGRIP1L, DPYSL3, PRDX6, LDOC1, ATG7, NDRG1, MICALL2, TGFB2, RSU1, RLIG1, ADAMTS16, TRMT11, GALNT1, ODAD1, RTL4, EDDM3B, CLEC1A, STEAP1, FZD8, MAGED2, SMS, UNC45B, PAH, FASTKD2, GPHN,
CDKL4, IDNK, EMG1, CFAP65, LRRC8A, SPRR1A, FASTK, SEMA6D, TMEM229A, VIM, VANGL2, CMTM8, SHCBP1L, TGFB3, SPATA13, PCBP3, AAMP, C19orf81, SEZ6L2, RBM4, SON, PTPN13, IL5RA, AHCY, ECSIT,
MKRN2OS, MDK, TTLL3, NOC3L, PPIH, CD81, P2RY14, ASB15, CCP110, CHST2, CHID1, DAAM2, ELOF1, GJB1, TRIM24, PCYT2, FGD5, FAM174C, DAPL1, GPR108, ENTREP1, SFN, COL9A3, PKIA, SERPINB1,
NRSN2, TAS2R46, DYNC1I1, ARID1A, PLSCR4, NDUFV3, GSX2, EBF3, GPRC5B, NOTCH3, NUDT21, DNHD1, TMEM184B, ATP10B, EPPIN-WFDC6, CISD2, TUBD1, NDUFB4, P2RY2, SLC22A12, CYB561D2, PDXK, RFK, PRR18, TMLHE,
ZMPSTE24, BGN, ARL6, PSMD4, GPR137, UCKL1, MVK, PRKAG3, ZFAND5, ISOC1, PTRHD1, PIK3R3, FAM120A, GADD45G, ALDOC, LHX5, FHL1, ATP5F1A, DTNA, PLIN2, RRAGA, ABCA9, SEMA3D, PANX3, OR4C3,
FA2H, POLR2M, ALKBH3, EIF3F, PIGP, ERMP1, MUC20, COPB2, MCM2, NIT2, VAMP3, OAZ2, STARD5, CLU, GLUL, CASS4, ABCD4, AMIGO2, STK4, ZNG1A, CNIH2, SLC16A3, HGH1, CDK18, CD74,
AQP9, SLC5A3, BZW1, WFDC5, MATCAP1, MT-ND3, IL10RA, ARHGAP17, TNN, TIGD4, ARHGEF10, TUBAL3, DNAJC1, CAPS2, TMPRSS6, KICS2, VTA1, MPDU1, INPP4B, RAN, WDR6, VDAC3, DSP, NECAB2, ASB6,
TLR7, KLK3, EXO5, MYC, OR4M1, NDRG2, RAB34, TSPAN6, NELL1, FSTL1, PAK2, RHOG, MOG, STX16, ALDH4A1, TSPEAR, TIMP1, CNMD, DLL1, MTSS1, TAS2R1, HEATR5B, NKAIN4, G6PC1, MAPK3,
FRMD4B, IL13RA2, DENND5A, PCF11, MYCBPAP, AGAP3, LYSMD3, TP53BP2, CALR3, KLKB1, CD79A, DPP6, PHGDH, PRDM6, PABPC5, KRT5, ZFPM2, DLC1, COTL1, IQCF1, WDR55, NR2E3, RPP21, ARRDC3, SLC51A,
TRAF5, NGDN, SLC6A13, FASTKD5, CDK5RAP1, CEP295NL, CDKN2C, STAT3, RNASET2, ARMH3, NPC1, BAIAP3, ZBTB49, GLTP, LGALS9B, KCTD19, EXOSC3, VSIG1, TRAP1, HSD17B2, PAIP2B, NCS1, ATOH1, SERPINH1, ACSL5,
SLC34A1, ZSWIM2, PRMT2, KCNK13, CAPSL, CSTB, NPBWR1, NBR1, PLCD1, CMC2, TBCD, CYP1B1, ZNF362, SLC4A8, CFAP161, IP6K2, OIT3, DIS3L, MC4R, ADAM28, VSX2, GK2, RNF223, TIMCC, GNL3L,
JUP, SPEM2, KANK2, PLA2G4A, AARSD1, ACOXL, SLC17A6, UBL5, DPM3, TMEM242, FOLR2, TPPP3, CAPZA3, CAV1, DNAJC9, CALB2, ESPL1, CTSV, PLK1, SOS2, OGFOD3, PHLDB2, IRAK1, ZNF423, IGSF1,
HMGA1, PEG10, ITPK1, ABHD4, PPM1D, IL17RC, EBPL, HHAT, PKNOX1, DNAI7, ZCCHC12, LRRC42, PNRC1, ERP29, ANO6, SLC6A16, ZNF267, AQP5, DISP1, SCG2, RYR3, ITGB2, CLIC6, CD63, TSPAN4,
GNG7, OS9, GSTP1, VPS16, ECH1, AIF1L, DOK2, EZR, CHEK2, GLO1, SCARF2, TACR3, JKAMP, PRKN, CA2, BCAN, MAP3K1, C1D, RPL17, TALDO1, WWTR1, OR2V2, NOTCH2, MATN3, TLR2,
DAP, MUS81, THSD7B, MKNK1, PDGFRB, SLC16A9, DPPA4, CEP295, CDC25C, PBX3, PLP1, ARHGEF40, COL9A1, ERMAP, PI4K2B, ITSN1, COL16A1, AAAS, SLAIN2, IL21, RPL23, CACNG5, GJA1, USP39, COPE,
SPARC, PRNP, BCAR1, SLC25A12, BSG, HDAC11, IFT172, TNNI3, SSR1, CCRL2, OAS1, DCT, MTCL3, DNER, AUNIP, BLCAP, GUSB, PLXDC2, NAGLU, SARNP, CANX, MKI67, PIK3AP1, SEMA6A, SLC33A1,
BCS1L, ACTBL2, PACS2, NMU, SHKBP1, PLXNB2, LMAN2L, FTH1, MAG, RBP1, CHFR, XBP1, MLANA, SLC26A11, AURKAIP1, GPR156, CCDC77, HTR4, HDGF, LMBR1L, CLDN22, SERPINF1

Gene set: Primary somatosensory area, trunk, layer 5
